microRNA set: positive regulation of mitochondrial calcium ion concentration (GO:0051561)
Species: Mus musculus
Database: miEAA, GO Annotations indirect mature

microRNAs (6):
mmu-let-7b-5p, mmu-miR-15a-5p, mmu-miR-17-5p, mmu-miR-210-5p, mmu-miR-221-3p, mmu-miR-297a-5p
